Organism: Homo sapiens
Source: DisGeNET, all sources
Class: Neoplastic Process

Score 0.1 to 0.3 (1):
- F5 (coagulation factor V)

Score below 0.1, mostly text-mined (62):
TP53, PARP1, VDR, ACTL6A, AHCY, ANXA5, BAG1, BCL2, CASP3, RUNX1, CD44, CCR7, COL11A2, CYP2C9, ERBB4, MECOM, FHIT, FOXM1, GATA6, FFAR2, GSTP1, IGF1, KRT19, LRPAP1, SMAD4,
MGAT5, MUC1, NME1, NOS2, NPM1, ODC1, OGG1, PDE4B, PPARD, PROX1, KLK6, PTGS2, RXRA, TGFB1, TGFBI, TIMP3, TNF, FZD5, FZD1, TMPRSS11D, FGFBP1, PDZK1IP1, SPINT2, DKK1, SULF1,
HPGDS, ING4, UGT1A6, FBXW7, FERMT1, SULF2, LGR6, VANGL1, MACC1, MIR182, MIR503, CCAT1

Disease: Colon adenoma
UMLS: C4551463
